RNA polymerase II C-terminal domain phosphoserine binding
Macaca mulatta, Gene Ontology annotations

Binding to phosphorylated serine residues in the C-terminal domain of RNA polymerase II.

Identifier: GO:1990269
Synonyms: RNA Pol II C-terminal domain phosphoserine binding; RNAP II C-terminal domain phosphoserine binding
Parent terms: is a phosphoserine residue binding; is a RNA polymerase II C-terminal domain binding
Aspect: molecular function
Evidence codes: IBA biological aspect of ancestor; IEA electronic annotation

Genes annotated directly (5):
- LEO1 (RNA polymerase-associated protein LEO1): enables, IBA
- PCIF1 (phosphorylated CTD interacting factor 1): enables, IEA
- RTF1 (RTF1 homolog, Paf1/RNA polymerase II complex component): enables, IBA
- SCAF4 (SR-related CTD associated factor 4): enables, IBA; IEA
- SCAF8 (SR-related CTD associated factor 8): enables, IEA
